GO term: single-strand break-containing DNA binding
Species: Candidozyma auris
Database: Gene Ontology annotations
Description: Binding to damaged DNA containing single-strand breaks (SSBs).
Identifier: GO:1990165
Synonyms: single-strand break-containing damaged DNA binding; SSB-containing DNA binding
Parent terms: is a damaged DNA binding
Aspect: molecular function
Evidence codes: IEA electronic annotation

Genes annotated directly (1):
- B9J08_002647: enables, IEA
